PD091281
Homo sapiens, Probes & Drugs

Targets (4):
- OPRM1 (opioid receptor mu 1): cellular pActivity 6.2
- OPRL1 (opioid related nociceptin receptor 1): cellular pActivity 8.06
- OPRD1 (opioid receptor delta 1): cellular pActivity 5.82
- OPRK1 (opioid receptor kappa 1): cellular pActivity 6.61
